# PMC6861289-41598 2019 53490 MOESM11 ESM.xlsx-Up90 Vs6H SB AND DOWN-248 Common Elements In 90M UP CvSB And 6H UP CvSB

Organism: Homo sapiens
Source: Enrichr library Rummagene signatures
Set type: gene sets mined from supplementary tables of open-access papers
Resource: https://rummagene.com/

Labelled up (255):
ABCA6, ABCA9, ABLIM1, ACTA2, ADAMTS1, ADCY9, AFAP1L1, AGFG2, ALDH1A3, APOL1, APOL2, APOL3, APOL4, ARHGEF3, ARL4C, ASXL3, ATP7B, AVPI1, BCORL1, BMP2, CA5B, CARHSP1, CASK, CAVIN4, CCDC69,
CCNA1, CCND2, CD109, CD34, CDC42EP4, CDH13, CDH6, CDKN1C, CHRNA1, CHST2, CITED2, CLCN7, CLEC1A, CMBL, COL12A1, COLEC12, CORO1B, CRACD, CSF1, CTC1, CTSB, CXADR, CYBA, CYYR1, DACH1,
DBNDD2, DCHS1, DEPP1, DIPK2B, DMTN, DOCK11, DOP1B, DST, DTNA, DTX4, DUSP3, DUSP5, EBF1, EFNB1, ELFN1, ENTREP1, EPN3, EPOR, ESPN, ETS2, EXTL3, FABP5, FABP5P3, FAM89A, FANCE,
FAXDC2, FBXL16, FDXR, FHL1, FLYWCH1, FOXO3, GADD45A, GAS2L3, GCNT1, GDF15, GGH, GLMP, GPRC5B, GREB1L, GRINA, GRN, HDAC5, HDAC9, HECTD3, HELZ2, HID1, HLX, HMOX1, HOXB8, HSPA12B,
IFI27, IFI27L1, IFI27L2, IFIT2, IFIT3, IGFBP5, INS, IQCK, IRS2, ISG20, ITGA4, ITGB4, ITGB8, ITPKB, ITPR3, JUND, KDR, KHDRBS3, KITLG, KLF2, KLF6, KLHDC8B, LGALS9, LGALS9B, LGALS9C,
LSS, LURAP1L, LYN, LYPD6, MAMDC2, MARVELD1, MDK, MEIS2, MEPCE, MIEF2, MPP7, MRAS, MTSS2, MYOZ2, N4BP3, NAGS, NDRG1, NDRG4, NDST1, NEDD4L, NFKB2, NHSL3, NID2, NLGN4X, NLGN4Y,
NOSIP, NPC1, OAS1, OGFRL1, ORAI3, PALD1, PARD6A, PCBP4, PCDH12, PDE2A, PDK4, PDLIM1, PERP, PEX16, PGF, PHLDA1, PHLPP1, PI16, PLA2G15, PLA2G4C, PLAU, PLCB1, PLCD3, PLEKHF1, PLEKHG1,
PLEKHM1, PLIN2, PLK2, PPP1R15A, PRKAB1, RAB11FIP1, RAB3B, RAB3IL1, RAI2, RARG, RELB, RESF1, RETSAT, RFK, RHBDF2, RNF19A, RP1L1, SAMHD1, SAP30L, SCUBE1, SERINC5, SERPINE2, SH3BP5, SHROOM1, SLC12A2,
SLC12A7, SLC16A9, SLC17A5, SLC2A6, SLC37A1, SLC38A1, SLC46A1, SLC4A11, SLC6A15, SMAD1, SPECC1, SPTA1, SQSTM1, SRGAP1, ST3GAL5, STC1, STMN3, SULF1, SULF2, SYNE1, SYNE3, SYT9, TACC1, TAP1, TCP11L2,
TFEB, TFPI2, TGFA, TGFBR3, THBD, TMCC3, TMEM140, TMEM200C, TMEM63B, TNFAIP2, TNFRSF10A, TNFRSF10B, TNFRSF10C, TNFRSF10D, TNFSF10, TOB1, TRIM2, TTC9, UAP1L1, USP31, VASH1, VAT1L, WARS1, WDR81, ZBTB22,
ZFHX4, ZKSCAN3, ZKSCAN4, ZNF205, ZNF524

Study: PMC6861289
